Organism: Homo sapiens
Source: Enrichr library GeDiPNet 2023
Set type: genes associated with a disease
Resource: http://gedipnet.bicnirrh.res.in/

Genes (42):
MSH3, BUB1B, EXO1, PMS1, MLH3, MSH6, CTNNA1, CDKN1B, SMARCA4, TP53, AKT1, KRAS, EP300, MLH1, SEMA4A, PMS2, BUB1, PIK3CA, PTPRJ, FLCN, BARD1, ATM, MSH2, NFKBIZ, FBXO11,
CTNNB1, EPCAM, APC, XRCC4, EPHX1, DCC, FGFR3, TGFBR2, CDH1, PALB2, NRAS, DLC1, AXIN2, FAN1, CHEK2, SRC, RPS20

Gene list: Hereditary Nonpolyposis Colorectal Cancer
